Organism: Homo sapiens
Source: Harmonizome dataset DISEASES Experimental Gene-Disease Association Evidence Scores
Set type: disease
Association: gene-disease associations by integrating evidence from experimental studies
Measurement: genetic association by data aggregation from genome-wide association and other genetic association studies

Genes (57):
TERT, VTI1A, MTMR3, MIPEP, CLPTM1L, GOPC, APOM, TP63, HLA-DRB1, HYKK, TRIM27, XXYLT1, EIF4E2, DYNC2H1, SAXO1, ETS2, ANKRD7, CMKLR1, RAD52, PIEZO2, TGM5, ACTA2, STAMBPL1, PTH2R, ALG10B,
CDH9, CPS1, RBMS3, FABP12, MIER2, SEC14L5, DSCAM, ADCK1, ADGRF3, RIF1, GKN1, ZNF320, ZNF28, KCNIP4, GPC5, PLCB1, ANKS1A, CRP, DLST, NCOA2, LAMA1, BPTF, THSD7B, IL1RAP, CDH8,
LIPC, HHIP, NALCN, C8orf34, SLC35D2, CHRNA3, SCAND3

Gene set: lung cancer
A respiratory system cancer that is located_in the lung. (Human Disease Ontology, DOID_1324)
